# CK2B/CSNK2B

Organism: Homo sapiens
Source: PTMsigDB
Category: kinase substrate sites curated by PhosphoSitePlus

Substrates and sites (10):
- FADD (Fas associated via death domain): S200
- RAD17 (RAD17 checkpoint clamp loader component): S678
- SEC63 (SEC63 protein translocation regulator): S748; S574; S576
- DLG3 (discs large MAGUK scaffold protein 3): S295
- SNAI1 (snail family transcriptional repressor 1): S92
- SORT1 (sortilin 1): S825
- ATF4 (activating transcription factor 4): S215
- TP53 (tumor protein p53): S392
- MYH9 (myosin heavy chain 9): S1916
- CCDC106 (coiled-coil domain containing 106): S147; S130
